Organism: Homo sapiens
Source: Enrichr library DisGeNET
Set type: genes associated with a disease
Resource: https://www.disgenet.org

Genes (24):
ACD, CTC1, CTTN, DKC1, FERMT1, GJB2, GJB6, KRT14, KRT16, KRT17, KRT4, KRT5, KRT6A, KRT6B, MEFV, NHP2, NOP10, PARN, RTEL1, TERC, TERT, TINF2, USB1, WRAP53

Set: Leukokeratosis
